Gene set: Hepatocellular carcinoma childhood
Species: Homo sapiens
Database: Enrichr library Rare Diseases GeneRIF ARCHS4 Predictions
Set type: genes associated with a disease
Resource: https://www.ncbi.nlm.nih.gov/gene/about-generif

Genes (200):
A1CF, A2M, ABCC2, ABCG8, ACAA1, ACOX1, ACSL1, ACSL4, ACSL5, ACSM5, ACSS2, ADH6, AGFG2, AGT, AHSG, ALB, ALDH4A1, AMBP, ANG, ANO6, ANPEP, APOA2, APOA5, APOB, APOC3,
APOC4-APOC2, APOH, APOL6, APOM, AQP9, ARAP1, ARG1, ASGR1, ASGR2, ASL, ATP13A3, B4GALT5, BCL3, C1RL, C2, C2orf72, C3, C4A, C4BPA, C4B_2, C5, C8A, C8B, CASP5, CERS2,
CES2, CFB, CFI, CHST15, CIDEB, CPB2, CREB3L3, CTDSP1, CYP2C9, CYP4F12, CYP4F2, CYP4F3, DUSP9, ENTPD5, EPS8L3, ERBB3, ETS2, F11, F2, F5, F7, FABP1, FGA, FGB, FGFR4,
FGG, FGL1, FMO5, FTCD, G6PC1, GBP2, GJB1, GK, GLUD1, GLYCTK, GPC3, GPT, GUCD1, HGD, HMGCS2, HNF4A, HNMT, HP, HPD, HPN, HPR, HPX, HSD17B11, IGF2R, IGFBP1,
IL13RA1, IRAK2, ISY1-RAB43, ITIH1, ITIH2, ITIH3, ITIH4, KHK, KHNYN, LITAF, LRG1, MAT1A, MBL2, MLXIPL, MOGAT2, MOGS, MST1, MST1P2, MTTP, NAMPT, NEU4, NFKB1, NOP9, NR1H4, NR1I2,
ORM1, ORM2, ORMDL3, OTC, PACSIN2, PAH, PARP4, PC, PCK1, PCK2, PCYT2, PFKFB3, PI4K2B, PLA2G12B, PLG, POR, PROC, PRODH2, PTGS2, PTPRH, RBP4, RETSAT, RNF128, RNF19B, RP11-903H12.5,
RPS6KA3, RRBP1, RXRA, SAA4, SEC16B, SELENOP, SEMA4G, SEPHS2, SERPINA1, SERPINA11, SERPINA3, SERPINA5, SERPINA7, SERPINC1, SERPIND1, SERPINF2, SLC22A1, SLC2A2, SLC38A3, SLC39A14, SLC39A5, SLC5A9, SLCO1B1, SMLR1, SNTB1,
SRC, ST6GAL1, STK40, SUCLG2, TAP1, TEP1, TF, TGOLN2, TJP2, TM4SF5, TM9SF4, TMBIM1, TMED5, TNFAIP2, TNIP1, TRIM15, TRIM25, UGT2A3, UGT2B10, UGT2B7, VASP, VIL1, VTN, ZC3H12A, ZDHHC5
